Organism: Homo sapiens
Source: Enrichr library Enrichr Libraries Most Popular Genes
Set type: genes that appear most often in gene set libraries or data types
Resource: http://amp.pharm.mssm.edu/Enrichr

Genes (104):
EIF5B ABL2 EPS15L1 ITSN2 MACF1 ACLY H1-5 PARD3 NPM1 NUMA1 TJP1 GBF1 UBAP2L RPLP1 ADD1 PAK4 RAVER1 MAPK3 PRRC2A YBX1 LRRFIP1 EIF4G1 SLTM NOLC1 MDC1
EIF4EBP1 AFF4 PCM1 NCOR2 LMO7 TJP2 FNBP4 TMPO LIG1 G3BP1 TCOF1 GSK3B AFDN LARP1 RALY ARHGEF2 CTNND1 SMN1 NIPBL RPS3 INCENP CANX LMNB1 CNOT12 RTN4
DKC1 NUP153 LIMA1 AAK1 PRP4K SVIL SLC16A1 SF3B1 SRRM2 MAP4 CDK12 SMARCC2 EIF4B STMN1 ABCF1 EEF1D THRAP3 PXN LMNA MYBBP1A AHNAK CTTN ZC3H18 PRKCD RBM10
HNRNPU SRRM1 MAP3K20 NUCLEOLIN CDK1 HDAC1 ATXN2L SRSF11 HUWE1 HTATSF1 RBM15 CDK16 PNN RPLP2 VIM MARCKS MCM2 BCLAF1 HDGF NUP98 DDX21 TRIM28 RANBP2 DYNC1LI1 CHD4
ACIN1 SSRP1 TOP2B NUCKS1

Set: SILAC Phosphoproteomics
